# interphase microtubule organizing center

Organism: Canis lupus familiaris
Source: Gene Ontology annotations
Aspect: cellular component
Evidence codes: IBA biological aspect of ancestor; IEA electronic annotation; ISS sequence or structural similarity

A microtubule organizing center found in interphase cells, which organize a longitudinal array of three to five MT bundles from the nuclear envelope during interphase. Each MT bundle is composed of two to seven MTs arranged in an antiparallel configuration, with the dynamic MT plus ends extending toward the cell tips and stable minus ends near the nucleus.

Genes annotated directly (4):
- MZT1 (mitotic spindle organizing protein 1): located in, IEA
- DYNC2I1 (dynein 2 intermediate chain 1): colocalizes with, IBA; IEA
- BIRC5 (baculoviral IAP repeat containing 5): located in, ISS
- DYNLT2B (dynein light chain Tctex-type 2B): colocalizes with, IEA

Identifier: GO:0031021
Synonyms: iMTOC; interphase microtubule organising center; interphase MTOC
Parent terms: is a microtubule organizing center
